# negative regulation of transmembrane receptor protein serine/threonine kinase signaling pathway (GO:0090101)

Organism: Caenorhabditis elegans
Source: WormEnrichr library GO Biological Process AutoRIF
Set type: genes linked to the term through PubMed papers that mention both

Genes (9):
- lin-45 (Raf homolog serine/threonine-protein kinase)
- let-23 (Receptor tyrosine-protein kinase let-23;receptor protein-tyrosine kinase)
- lin-3 (EGF-like domain-containing protein;Protein lin-3)
- sem-5 (Sex muscle abnormal protein 5)
- lin-15A (Protein lin-15A)
- let-60 (Ras protein let-60)
- lin-15B (Protein lin-15B)
- sli-1 (E3 ubiquitin-protein ligase CBL)
- unc-101 (AP-1 complex subunit mu-1-I;MHD domain-containing protein)
